Organism: Mus musculus
Source: Gene Ontology annotations
Aspect: molecular function
Evidence codes: IDA direct assay; IEA electronic annotation; ISO sequence orthology

Genes annotated directly (2):
- Slc6a20a (solute carrier family 6 (neurotransmitter transporter), member 20A): enables, IDA PMID:33428810; ISO
- Slc6a20b (solute carrier family 6 (neurotransmitter transporter), member 20B): enables, ISO

Genes annotated directly: enables, IEA (7):
Slc5a9, Slc13a1, Slc13a4, Slc13a3, Slc13a5, Slc13a2, Slc5a10

Further genes annotated to more specific terms (79):
Mfsd2a, Slc10a1, Slc10a2, Slc10a3, Slc10a4, Slc10a5, Slc10a6, Slc12a1, Slc12a2, Slc12a3, Slc17a1, Slc17a2, Slc17a3, Slc17a4, Slc17a6, Slc17a7, Slc17a8, Slc18a1, Slc18a2, Slc1a1, Slc1a2, Slc1a3, Slc1a6, Slc1a7, Slc20a1,
Slc20a2, Slc22a1, Slc22a3, Slc23a1, Slc23a2, Slc28a1, Slc28a2, Slc28a2b, Slc28a3, Slc29a1, Slc34a1, Slc34a2, Slc34a3, Slc38a1, Slc38a2, Slc38a3, Slc38a4, Slc38a7, Slc4a10, Slc4a4, Slc4a5, Slc4a7, Slc4a8, Slc4a9, Slc5a1,
Slc5a11, Slc5a12, Slc5a2, Slc5a3, Slc5a4a, Slc5a4b, Slc5a5, Slc5a6, Slc5a7, Slc5a8, Slc60a2c, Slc6a1, Slc6a11, Slc6a12, Slc6a13, Slc6a14, Slc6a15, Slc6a17, Slc6a18, Slc6a19, Slc6a2, Slc6a3, Slc6a4, Slc6a5, Slc6a6,
Slc6a7, Slc6a8, Slc6a9, Spns1

GO term: solute:sodium symporter activity
Enables the transfer of a solute or solutes from one side of a membrane to the other according to the reaction: solute(out) + Na+(out) = solute(in) + Na+(in).
Identifier: GO:0015370
Parent terms: is a sodium ion transmembrane transporter activity; is a solute:monoatomic cation symporter activity
Child terms with annotated genes: amino acid:sodium symporter activity (26); choline:sodium symporter activity (1); neurotransmitter:sodium symporter activity (1); organic acid:sodium symporter activity (39); myo-inositol:sodium symporter activity (1); D-glucose:sodium symporter activity (7); nucleoside:sodium symporter activity (5); sodium:phosphate symporter activity (12); sodium:bicarbonate symporter activity (6); sodium-dependent multivitamin transmembrane transporter activity (1); potassium:sodium symporter activity (3); galactose:sodium symporter activity (1); monoatomic anion:sodium symporter activity (19); sodium:sulfate symporter activity (2); purine-specific nucleoside:sodium symporter activity (1); lysophospholipid:sodium symporter activity (2); mannose:sodium symporter activity (1); fructose:sodium symporter activity (1)
